Purb (purine rich element binding protein B) (part 1 of 3)
Mus musculus, TFLink, small- and large-scale evidence

Targets (8311):
Rpl30, Mroh1, Hmgb1, Klf10, Rack1, Adamts6, Helq, Lpar6, Map1lc3b, Gpr107, Nol12, Dscc1, Ppp1cc, Homer3, Prss50, Ugcg, Hectd4, Cdh10, Nrde2, Gm19684, Klf13, Akap11, Il13ra1, Cnbd2, Mrpl18,
Des, Abhd12, Tnfrsf14, Pde8a, Psmb3, Ankle1, Cxcl9, Sack1f, Slc25a16, Alyref, Cchcr1, Lnpep, Pde4d, Fez1, Apln, Inpp5b, Adgrb2, Lsm10, Atox1, Bin2, Hspa1l, Senp1, Gtpbp1, Gm3625, Zdhhc5,
Chmp5, Map2, Fbh1, Nop53, Rbbp7, Slc25a12, Gm2a, Gphn, Cyp51, Lin7b, Mrpl19, Wnt1, Arl6ip1, Gm6034, Golga7, Usp21, Carmil1, Slc61a1, Srsf3, Hopx, Mterf1b, Bbs10, Pnck, Nsmaf, Gga1,
Lyset, Prelid2, Trbv2, Slc36a4, Elac2, Pbx4, Ctsg, Brip1, Tpi1, Slc7a6os, Klk1b16, Slc67a1, Mgl2, Smim8, Hoxa10, Dpf2, Rere, Unc50, Arb2a, Grk4, Mttp, Mfsd12, Ly6f, Rapsn, Mob1b,
Cfap77, Lyn, Fam53c, Tlr3, Rexo5, Sox13, Gpld1, Grpel1, Smarce1, Tex48, Atp6v0a1, Wdfy2, Slco2b1, Hsp90b1, Stx11, Snx27, Nceh1, Tm7sf3, Zfp251, Ptp4a2, Cebpd, Adpgk, Rbm44, Zbtb8os, Prdm15,
Myg1, Sdr16c6, Ccdc167, Akr1e1, Tmem223, Azi2, Zfp212, Cdk8, Dph2, Anks1, Phrf1, Col15a1, Plcb2, Dcun1d3, Hmcn2, Gtf2a2, Cdca7l, Tmem190, Asb7, Tmem87b, Slx1b, Noc4l, Pam, Thap4, Mtarc1,
Trim8, Gapdh, Surf2, Ubl4a, Sema6b, Wdfy1, Gne, Brat1, Bcam, Zfhx3, Zrsr2, Pdyn, Atg9a, Morc3, Atp13a2, Cux1, Fuca2, Gtpbp10, Marchf7, Parp9, A230052G05Rik, Wnt6, Arl11, Tlcd3a, Elf1,
Ralbp1, Ago3, Kxd1, Klri1, A730071L15Rik, Fsbp, Rngtt, Ddx55, Qpctl, Trbv19, Tmc3, Desi2, Cdk2ap2, Oxld1, Crcp, Rarg, Samd15, Haghl, 2010109A12Rik, Elp5, Melk, Mdh1b, Cox17, Msl2, Ank1,
Utp3, Hikeshi, Tcf12, Plbd1, Napepld, H2ac7, Ran, Ppp2r3d, Rbbp8, Tnfsf13b, Grk3, Rps13, Chchd2l2, Cobll1, Tnfaip3, Rab29, Rpp38, Stub1, Slc3a2, Pitpnm1, Abcd2, Ndufa13, Msh5, Atf7, Gpr39,
Rrm2, Gm10160, Picalm, Angpt1, Gpr85, Ctsa, Nprl2, Crot, Smim5, Col7a1, Cfap410, Cldn4, Parp11, Gba1, Tdo2, Rac1, Slc35b4, Tprg1, Tsen2, Pdcd1lg2, Rplp1, Cox7a2l, Gsdmd, Egfl8, Lsr,
Casp1, Pxdc1, Zfp169, Or52r1, Aldh8a1, Sirpd, Siglech, Tcea2, Dnah17, Rpl14, Dpm2, Angptl3, Hes7, Prx, Elf4, Slc25a22, Armcx1, Uba1, Rps20, Pacsin3, Ppwd1, Zfp788, Fcna, Nxf3, Map2k6,
2810021J22Rik, Mesd, Ipo4, Hddc2, Rtn4, Kctd20, Lrrc20, Ptpn22, Emg1, Zfp7, Supt7l, G430049J08Rik, Wdr45, Or8u9, Rbm33, Gemin6, Aga, Nup93, 1110004F10Rik, Hyal1, Crat, Ccr2, Aldh7a1, Grik4, Ate1,
Cox5b, Arl8b, Tbcc, Lsm3, Taf10, Epb41, Plpp5, Smc4, Ing1, Abca6, Tbx19, Myl12a, Ecel1, Celf1, Serpinb7, Parp3, Mettl14, Pabpc4, Evl, Etaa1, Msgn1, Tdrkh, Rpl31, H2bc4, Cd274,
Dpcd, Hsd17b8, Dync2li1, Pdcd6ip, Kidins220, Uvssa, Sox4, Uspl1, Mcm9, Emc2, Calu, Zfp598, Smim35, Mcm3, Rbck1, Zeb1, Dtwd1, Ap1m1, Rnd1, Parp6, Tcf19, Mettl28, Rgs9, Csmd3, Muc21,
H2-DMb1, Nr1h2, Dok3, Rchy1, Trip4, Abtb3, Tmed5, Glt8d2, Clcnka, Lfng, Acsl4, Tox4, 6030452D12Rik, Ube2d1, Stau1, Prss57, Zc3h14, Bcas1, Slc31a1, Ndufs2, Mink1, Khsrp, Ing2, Myl6b, Cldn7,
Ppp2r5b, Pdhb, Tspear, Foxq1, Tbr1, Arid4a, Uggt2, Rhbdd1, Tyms, L3mbtl2, Papolb, Tspan14, Kif5b, Hspbap1, Ikzf3, Zfp960, Serpinb12, Acad8, Tdg, Cacnb2, Cysltr1, Fgd2, Zfp111, Slirp, Cnst,
Ipcef1, Dennd1b, Cops7a, Clint1, Emc7, Pcdhac2, Gm10549, Cort, Fbxo28, Otp, Dlk2, Camkk1, Paf1, Hps4, Ankrd28, Six5, Gpn2, Kctd11, Ralgds, Rftn2, Rad50, Gar1, Zfp109, Reep5, S100pbp,
Dld, Nle1, Sipa1l3, Ormdl1, Ccdc28a, Ddx18, Rnf141, Filip1, Cfap54, Zfp524, Gfpt1, Als2cl, Tmem167, Cds2, Gsk3b, Mtdh, Gm5475, Gm20517, Ino80e, Gtpbp4, Tm9sf4, Polq, Zfp619, Ankrd27, Clec5a,
St6galnac6, Slc6a12, Slc2a9, Hmga1, Aars1, St6galnac4, Mrpl44, Ift57, Psmc2, Bicd1, Hmox2, Rint1, Cstdc5, Iffo2, Jade1, Nlrp10, Zbtb32, Gxylt1, Glcci1, Trib1, Cep20, Tbc1d14, Micos10, Mindy2, Chadl,
Drc3, Lst1, Gtf2f1, Maml3, Pdgfb, Rftn1, Zdhhc6, Tia1, Chmp3, Cenpc1, Calr4, Vars1, Kirrel3, Slc60a2b, Zfp938, Ppp2r5e, Pcsk2, Tex14, Orc5, Stard10, Gm10720, Wbp11, Zfp27, Gm14325, Uqcr11,
Gpr137b, Crebzf, Nmt1, Ncdn, Nrxn2, Slc9a2, Rwdd4a, 9130230L23Rik, Mrps17, Ptp4a1, Stag3, Nars1, Zfp408, Rnf38, Rimbp2, Sema4a, Il2rg, Pqbp1, Zyx, Zfp706, Ldb1, Babam1, Qrsl1, Axin1, Rgs19,
Slfn3, Med31, Zkscan14, Mri1, Hps5, Ndufa8, Il3ra, Noxred1, Gm27029, Krtap4-25, Kin, Bcan, Rnls, Prpf6, F2rl3, Pias4, Ilk, Nfrkb, Thbs1, Gm10941, Dcps, Pip5k1b, Vmn2r16, Rps25, Myl10,
Copb2, Ikzf4, Prss36, Stxbp3, Ankrd16, Rnf138, Slc4a2, Rtf2, Tdp1, Gpc2, Srrm1, Tmem9b, Cct2, Arfgef1, Zranb3, Ubqln2, Hmgcr, Ninj2, Lss, Rabep2, Ilkap, Eml3, Osmr, Nav2, Otud5,
Ppil6, Ano10, Apaf1, Lekr1, Kif22, Arl14ep, Eif1a, Bbof1, Engase, Ppdpf, Agps, Rlim, Adamts4, Rnf13, Tacc3, Usp1, Fbxl2, Slc16a6, Cirsr, Rpl13a, Gata1, Xpo4, Matk, Pml, Cct8,
Lnx2, Ddx19a, Atp1a3, Zfp629, Cdc42ep4, Pla2g2d, Prpsap1, H2bc9, Rexo1, Phb1, Higd1a, Rps15a, Trafd1, Smad4, Sp4, Zfp322a, 4930524J08Rik, Lrrc34, Lin28a, Zfp553, Sec11c, Rpl32, Prdm10, Bod1l, Pigo,
Plscr2, Syf2, Slamf9, Pla2g6, H2-Eb2, Nadk, Tmem278, Zmat5, Dtnbp1, Ppm1g, Htr4, Ccl24, Setd2, Acp3, Vav1, Nsf, Rapgef3, Znrd2, Rnf215, Scyl3, Prkcz, Fbxo4, Ppp1r16b, Cxcl10, Bzw1,
Dtx3, Ubac2, Rab32, Zfp280c, Zfp696, Nat2, Fads2, Ppp1r18, Nxt2, Spg7, Enpp4, Snip1, Il6st, Vwa5a, Ddr1, Pcsk7, Cln3, Katnb1, Rpl13, Rps8, Cog2, Yju2, Plek, Rbm34, Ptk2,
Tor1aip1, Rpf1, Zbtb11, Ighv5-2, Pla2g5, Gart, Trbv3, Txndc9, Dgka, Lrch2, Stam, Spx, Cstf3, Arfrp1, Sec61a1, Tnfrsf18, Mbd5, Asz1, Psma4, Bub1b, Ccdc170, Tasl2, Bfsp2, Kcnk13, Adgrg3,
Pfkfb1, Usp16, Traip, Aldoa, Tram1, Eif2d, Ccl12, Rassf2, Enox2, Ercc2, Nosip, Tfpt, Dcph1, Cbll1, Cd2, Nek9, Prmt3, Mrpl11, M6pr, Slc25a28, Ddx21, Smg7, Cep128, Cdc42se2, Rab13,
Lpxn, Oprm1, Pik3cd, Cd300a, Lamtor3, Hs6st1, Glrp1, Slc33a1, Pik3c2a, Bdh2, Pias1, Aqr, Adgrl2, Sart3, Prrc2a, Rnd2, Pisd, Nt5c3b, Adgrg1, Gpx1, Trex1, Itgb6, Pigv, Zfp958, Tfe3,
Klk1b27, Mterf1a, Fam227b, Chil3, Galnt3, Itpripl2, Tpbg, Fktn, Slc6a6, Ubb, Ptger4, Wrap53, Kpna6, Fgf2, Gyg1, Plekha6, Vcpip1, Gpr108, Ltf, Clec1b, Sdf2l1, Aimp1, Xpnpep1, Uhrf2, Drgx,
Schip1, Eri2, Tspyl1, Ptcd1, Pou4f1, Ifi35, Pitpnm3, Sphk1, Trit1, Zmynd15, Tcta, Cdk2ap1, Osgin1, Scaf4, Usp12, Cryz, Tmem260, Ankrd17, Cep83, Zfp229, Tex9, Zfp446, Rnf169, B230217C12Rik, Ints7,
Prpf4b, Snupn, Ascc1, Napg, Tmem154, Daxx, Anapc13, Klre1, Ramp3, Mllt6, Rtf1, Taok3, Nfatc3, Gm29427, Clk2, Preb, Rabl6, Prkar1b, H2-Q7, Rbbp4, Adm, Gm28041, Dnmt3l, Ceacam19, 2310022A10Rik,
Gata2, Or11i1, Ppp1r1b, Tlcd2, Csnk2b, Tnni2, Aste1, Arhgap9, Scrn3, Traf5, Gpr137c, Itprid2, Zdhhc8, Tnfaip8, Fbxo39, Nprl3, Top3b, Zfp217, Arf5, Sh3bp1, E2f8, Pgd, Zscan2, Timm13, Ctse,
Ncapd2, Ube3b, Ccdc38, Vps16, Togaram2, Col25a1, Spata20, Ephb3, Ccdc158, Fv1, Dcaf13, Cfap300, Impa1, Ankrd24, Frem2, Trpm1, Abcb8, Prtn3, Hmgn3, Zfp87, Nkd1, Nme6, Mospd2, Lrp6, Trappc2,
Cx3cl1, Mrm2, Copz1, Synj2, Oxr1, Ttc19, Asah1, Mims1, Tcof1, Nfkb2, Micall2, Cisd2, Polg, Shank1, Ciao1, Vps26a, Vma22, Psmc6, Mvp, Cetn2, Fgfr1, Degs1, Exosc7, Kdm4b, Glud1,
Unc119, Ttc12, Kif20b, Mfsd6l, Cenpx, Actg2, Edn1, Lrrc25, Zfas1, Dnd1, Haus2, Scel, Mterf4, Kdm4c, Mrpl54, Zkscan7, Klrb1b, Rap1b, Leprot, Sacs, Creb5, Isg15, Lrrc63, Max, Pkm,
Gbp2b, Ptpn6, Rnf121, Atp13a4, Slc22a3, Ncor2, Rnf166, 4930544D05Rik, Stk36, Lrp11, Sos2, Mapk7, Ddx4, Nf1, Dkc1, Hdhd2, Acin1, Epsti1, Sde2, Zfp455, Setd7, Pfpl, Ergic2, Myo6, F930017D23Rik,
Setd6, Pnpla3, Il4, R3hcc1l, Erh, Kazald1, Ahsa1, Eps8l1, Ifna15, Ebag9, Tmod3, Mprip, Efhb, Fam178b, Trim21, Khdrbs1, Mtbp, Zranb2, Gimap6, Idnk, Golt1b, Rad1, Cs, Ramacl, Tbkbp1,
Limch1, Hcar2, Mthfd1l, Pan2, Klra4, Acot7, Six1, Rtn4ip1, Ppox, Klf7, Osbpl6, Fbxw11, Oasl1, Avpi1, Mtcp1, Spout1, Ppp1r12c, Eps15, Scap, Ccm2, Nlrp12, Rasgrf2, Pef1, Cyp4v3, Spint3,
Hsd3b5, Fxyd5, Trnau1ap, Dnajc14, Col1a1, Adrm1, Stx16, Mknk1, Dnah1, Tigd5, Ccnl2, Fmnl1, Fam241b, Tnrc18, Odf2l, Rab12, Katna1, Svop, Ubxn6, Pld4, Cd247, Dedd, Pim3, Arl8a, Rps2,
Zc3hav1, Mtmr4, Btbd8, Hrh2, Sertad2, Gp5, Ube2h, Maged2, Gins3, Spryd3, Sgo2, Cox6a1, 4930523C07Rik, Cox19, Adss1, Upf1, Hes6, Gabbr1, Tmco1, Parp4, Guk1, Zfp677, Emc9, Smim15, Whr1,
Nlgn3, Cggbp1, Atp6v0b, Rps6ka2, Dnajc9, Nr2c2ap, Trappc2b, Atp5mc1, Nedd8, Fanci, H2-Q6, Myo1h, Ighv1-58, Plxdc2, Klk1b5, Hip1, Mr1, Ankib1, Abcc1, Gle1, Igfbp4, Arl5b, Fga, Ulk2, Glrx5,
Ddb1, Rbm8a, Lad1, Etv3, Plekha7, Zfp91, Tmem161a, Irgm2, Ifit2, G6pdx, Moap1, Slc35a5, Csf2, Ppif, Cycs, Pax8, Zng1, Dhx40, Dmpk, Nwd1, Trbv1, Ccno, Rin1, Ciz1, Klhl26,
Kcnj10, Oip5, Rpl5, Yars2, Ppy, Ltb4r1, Ppp1r8, Cntln, Gcdh, Slc25a46, Plaur, Rab33b, Retsat, Tigd2, Kif3b, Trmt112, Adcy7, Cd68, Snx21, Xrcc6, Ecpas, Cttnbp2nl, Zfp69, Slc39a7, Rnaseh2c,
Lpp, Diaph1, Tgfbr3, Cadm4, Sass6, Pdf, Ndst3, Macrod2, Zfp300, Tm6sf2, Zfp248, Ftsj3, Scn3a, Plod3, Pja2, Aoah, Polr2k, Maco1, Eef1g, Ift88, Tyrobp, Cd48, C3ar1, Apex2, Ddx51,
Ccdc40, Slc35d2, Abcg3, Oas1c, Ncbp3, Trdmt1, Cdc27, Gstk1, Itgb1bp2, Arl3, Tfb2m, Bdp1, Mex3a, Try5, Prkag1, Ift80, Slc68a1, Actr2, Unc45a, Inpp5e, Usp3, Or51h5, Nob1, Eif2b4, Herpud2,
Zfp773, Psma6, Dph5, Zfp438, Anp32a, Mkrn2os, Elk4, Tnip1, Camta1, Avl9, Abca17, Zfp94, Gcm2, Lancl1, Tlr11, Dclre1a, Tent5d, Kif5c, H2-T22, Tor3a, H3c1, Det1, Fam151a, Yy2, Lratd2,
Sh3bgrl3, Pear1, Irf2, Hirip3, Cnot11, Nr1d1, Ago2, Tsga10, Naa80, Trim30d, Myo1c, Rhebl1, Rnf187, Wbp1, Tmc6, Piezo1, Adrb1, Pdcd2, Znrf1, Dnajc13, Cnnm4, Hnrnpdl, Tnfaip8l1, Psma1, Ppp1r16a,
Mcm8, Map3k1, Zfp763, Amigo3, Mier1, Set, Rtkn, Syngap1, Ap3m2, Impdh1, Mrpl57, Ppp6c, B4galnt1, Or9a7, Cdc25c, Ecm1, Iqank1, Hnrnph2, Ears2, Atp5mc3, Cyp46a1, Muc4, Rbbp6, Ap1s3, Rnpep,
Trpm2, Arhgap4, Cacna1s, Pdcd7, Ampd2, Chmp1b2, Tm2d2, BC051142, Mrpl13, Safb2, Nup214, D16Ertd472e, Dguok, Fam3c, Sil1, Or8d6, Rnf167, Hnrnph3, Usp45, Cenpe, Eif4e, Cacybp, Ranbp9, Gm29609, Tank,
Sprr3, 3300002I08Rik, Pkn2, Haus4, Clk4, Wdr81, Zfp667, Krtap12-22, Rsu1, Mtfr1l, Pdlim2, Numbl, Pak1, Noazfp, Ankrd6, Ly75, Rfesd, Inpp5f, Relt, Tbc1d1, Rrn3, Paqr8, Mtx1, Sirt3, Tbx20,
Mat2b, Alg8, Hspd1, Slc41a1, Fpgt, Uckl1, Gopc, Eif2s1, E2f4, Carhsp1, 2810408A11Rik, Slc30a7, Arhgap25, Polk, Asap1, Zfat, Ndc1, Wdr4, Ddx19b, Fam187b, Spaca6, Tsen34, Slc16a1, Ezr, Xpo7,
Erich3, Coro1c, Gatb, Ifngr1, Glt1d1, Itpripl1, Fhl5, Cldn10, Phka2, Plaa, Dnajb4, Id2, Flot1, Dhx30, Lims1, Calcrl, Gimap7, Pnpla7, Gm5444, Zfp513, Elavl2, Timm23, Irgm1, Mageh1, Cers2,
Ier2, Zfp668, Znfx1, Fam168a, Mepce, Sfrp4, Tap2, Otos, Sugt1, Or5p50, Atp13a1, Cd300e, Rbpms2, Dhx33, Slamf6, Baiap3, Efhd2, Dlg1, Rbpj, Gosr2, Zfp142, Sdhb, Sult1a1, Osbp2, Zfp950,
Gstm4, H2-T23, Tuba4a, Zfp382, Otud4, Mrpl47, Dnajb6, Hif1an, Slc8a1, Rassf7, Tmem229b, Ppp2r5c, Nrbp2, Trim28, Man2b2, Zbtb6, Ptrh1, Atp11a, Fcgrt, Shroom3, Wbp1l, Dipk1a, Prr12, Tgif2, Pls1,
Eif3m, Arhgap45, Lsp1, Psma2, Tmem127, Rcan2, Cpne8, Pdcd10, Wwp2, Cyth2, Atp8b4, Tmem35b, Senp7, Gak, Acp6, Dnajc19, Caps2, Zfand3, Nr6a1, Zfp768, Iqch, Slco2a1, Wdr37, Dpp3, Cdc73,
Cdc37, Gfod1, Cript, Zfp956, Dnah9, Ubtd1, Zbtb26, Agmo, Ptpro, Mlxip, Lats1, Ufm1, Nsa2, Slc26a2, Igtp, Tbx18, Actn1, Fcgr3, Mtrf1l, Fbxo48, Tbc1d9, Map6, Tmem40, Xpa, Cish,
Phf11b, Lcp1, Fbxo8, Dok4, Znhit2, Selenop, Scgb1a1, Amz1, Zic4, Slc18a1, Ap2m1, Trim2, Rragc, Mmgt2, Gprasp1, Orai3, Lmna, Slc7a15, Letmd1, Slc17a8, Il17rd, Coa4, Gas2l3, Vps8, Nfkbil1,
Peg12, Mst1r, Ddx10, 1810062G17Rik, Slc9a5, Rara, Adarb1, Gdap2, Zfyve28, Wdr55, Rap2a, Lrif1, Atosb, Syngr4, Spr, Ccrl2, Trim6, Srgap3, Dhdds, Sco1, Cystm1, Tmed1, Ndel1, Znhit1, Ccdc13,
Rin3, Ston1, Msh4, Smc5, Med8, Gng2, Atpaf2, Nfkbia, Surf6, Abraxas2, Chek2, Cd200r1, Rc3h1, Sec24d, Cplane1, Clpb, Atp6v1a, Cfh, Bag1, Tdrd3, Rnf25, Rtca, Rfx2, Pnpla8, Lrrk1,
Cetn4, Sstr3, Pfkfb3, Arhgap11a, Zfp68, Nr3c2, Smim17, Adam23, Hyal2, Tbck, Smyd5, Cebpz, Sgsm2, Abi1, Mapkapk2, Tubb2a, Lmbrd1, Luc7l, Spocd1, Sun2, Lxn, Cox10, Zfp953, Mcemp1, Chd3,
Sirt4, Dync1i2, Lasp1, Tfcp2, Nfyc, Krt7, Dhrs3, Atp6v1e1, Rarres2, Trabd2b, Pla2g12a, Aim2, Fkbp15, Dusp7, Knstrn, Treml6, Zfp93, Tbp, Nsun5, Pigu, Sgpl1, Actr1b, Vasp, Galnt7, Dimt1,
Spns1, Pmaip1, Prpf4, Atp5mf, Tmem71, Gpr183, Trav6-4, Ttc9c, H2-M3, Cyp2ab1, Opa1, Gm10521, Nmrk1, Atg4a, Ewsr1, Cyp4f13, Ppp1r9b, Chfr, Trim39, Or6c3, Pald1, Bcor, Ccl3, Egr2, Tmem143,
Rgl2, Derl3, Mrpl14, Rdh10, Xab2, Anxa7, Tas2r138, Bicdl1, Cma1, Gmpr, Cox8a, Lztr1, Btc, Gm266, Zkscan5, Cox18, Mxd1, Ggt5, Bckdk, Ubl7, Il15ra, Psmf1, Ncbp2as2, Taco1, Dnaaf8,
Zbtb25, Zpr1, Sh3tc1, Ppp4r3b, Dkkl1, Map3k20, Trim46, Pgm2l1, Rufy2, Galt, Rnf115, Cnot3, Eif2b5, Rrp1, Tmx1, Ptrhd1, Pgbd1, Adck2, Sec16a, Prps1, Nemp1, Nlrc4, Ephx2, Kif9, Gpr68,
Mx2, Tbc1d22a, Vsir, Tnfaip1, Tut7, Senp2, Slc35b2, Azin1, Gramd1a, Pde4b, Tln1, Hnrnpr, Pafah1b2, Megf6, Paip2, Rassf10, Yes1, Akr1b10, Tspan32, Ccdc12, Cd80, Bcdin3d, Agtpbp1, Cnot1, Tada1,
Hr, Kdm5a, Atp13a3, Pias3, Miip, Mertk, Pcna, Pan3, Slc52a2, Chmp7, Ube2w, Zfp664, Gmps, Snu13, Wdr83, Kcnn3, Wdr5, H2ac11, Niban3, Osgep, Areg, Ifnlr1, Wdpcp, Cd180, Ddx60,
Snx1, Pex3, Psap, R3hdm1, Dhrs7, Ppm1h, Pnkd, Dnase2a, Fscn2, Elob, Aqp9, Zfp335, Dync2h1, Ss18l1, P2rx7, Tradd, Pramel12, Pon2, Zfp268, Pex7, Fastkd5, Eif2b2, Nisch, Ppp1r1a, Zbtb45,
Lrrc75a, Ier5, Mapkapk3, Skic2, Camkk2, Mef2a, Rtp4, Cmc4, Zbtb1, Vsig8, Ighj2, Slc35f5, Rpsa, Sp140l2, Cox16, Cbr2, Hrob, Os9, Nav1, Cflar, Ikbkb, Sirt6, Duoxa1, Dnajc5g, Rubcnl,
Brd4, Kdm2b, Eif6, Gm21985, Cyp11a1, Ak6, Rasgef1a, Arpin, Slc71a2, Alkbh1, Sec14l2, Zfc3h1, Zfp24, Rpl28, Idh3b, Stk38, Arid3b, Tusc3, Pop7, Marchf3, Dbp, Stard3nl, Gse1, Usp48, Ncstn,
Dctn4, Pcolce, Eif3l, Rfx5, Tbcd, Dnali1, Scn1b, Tns1, Ctss, Gabpb2, Cry2, Lrig1, Atp6v0a2, Lyrm9, Dnttip1, Irak1, Arhgef1, Ippk, Zbtb43, Tnfrsf1b, Fa2h, Fosb, Troap, Rragb, Golga7b,
Gm20449, Msto1, Pcyox1, Sntb2, Pcm1, Rnaseh2a, Pura, F10, Hint1, Clec4b2, Poldip2, Tceanc2, Zfp516, Poli, Tedc1, Slc30a6, Tph1, Plekhf2, Ccr5, Pkn3, Gid8, Ergic1, Mrps15, Irf4, Ccar2,
Rb1, Thap2, Acaa2, Ubap1, Il1b, Zbtb48, Fetub, Srsf4, Tfdp2, Smc3, Dock1, Ido1, Ndufs5, Slc45a1, Ggt1, Dynll1, Snrnp48, Bysl, Necap2, Pdxp, Zfp62, Eif4ebp2, Kcng3, Smarcc1, Asprv1,
Nek3, Ube2j2, Lrrcc1, Zfp119a, Ep300, Pip4p1, Spag5, Lrr1, Zfpm1, S100a11, Nup160, Ccdc177, Trim30a, Etfdh, Blm, Vdac2, Pygl, Slc30a1, Cep19, Ncoa4, Rab21, Psmb9, Zmym6, Gca, Sqor,
Ctla2b, Slc49a4, Ehmt1, Ier3, Ift20, Scly, Retreg1, Mapre2, Paqr3, Pot1a, Zfp703, Pnkp, Hpcal1, Csta2, Cxcl16, Phldb3, Or10aa3, Mitf, Map2k4, Dnai4, Dap, Tmem39b, Nxf7, Vegfa, Cirbp,
Adgrg7, Cdkl5, Ywhaz, Ifngr2, Gstp1, Col11a2, Anapc5, Zfp120, Pafah1b3, Or6n1, Slc27a1, Selenos, Mmut, Cdc14b, Ndufs1, Aldoc, Fcgr1, Gm3336, Ankrd13a, Fam20a, Ift38, Marveld1, Pi16, Clrn1, Ube2i,
Eif1ad, Togaram1, Itm2b, Pecam1, Thumpd3, Rom1, Gimap5, Tmem168, Map4k1, Plppr4, Tsn, Tdp2, Plcb4, Sec11a, Eea1, Mapk8ip3, Slc4a1ap, Ap3m1, Slc9a4, Zfp369, Eml2, Atrip, Polr1e, Pabir2, Ptk7,
Ccng1, Lsm5, Apbb2, Bloc1s3, Tomm34, Rsad1, Gask1b, Fbxo7, Zc3h12c, Taf13, Map1a, Capsl, Eml6, Rps6, Ip6k1, Rfwd3, Strada, Serpinb6a, Zfp366, Eif3a, Ctu1, Nod2, 6330409D20Rik, Tmem219, Tnfaip8l3,
Yeats4, Siah1b, Ube2l3, Ptprr, Bbc3, Rnf123, Cblb, Ms4a14, Fgd5, Lpcat2, Ube2n, Pum3, Tmem179b, Prpf8, H6pd, Lypla2, Ccl22, Cep126, Ccdc87, Tmem9, Olfm4, Rab7, Ifi209, Tmem39a, Ubxn2a,
Dcaf5, Mycbp2, Matn3, Gngt2, Zc3hc1, Ccr6, Tcea1, Hcfc1, Tmem205, Slc39a14, Exosc8, Topbp1, Neurl4, Il12b, Agrp, Tma7, Stk16, Tatdn3, Smchd1, Dtymk, Hdac5, Dpysl2, Dglucy, Nudt14, Gars1,
Med22, Xrcc1, Stap1, Rab11b, Srm, Slc25a54, Selplg, Zc3h13, Pds5a, Midn, Mrpl10, Fgfr3, Nme1, Zmynd8, Klra3, Sertad1, Stard5, Avil, Csf3r, Ect2, Ndor1, Aff1, Bcl7a, Dennd2c, Trappc9,
Psip1, Dip2a, Mterf2, Pycard, Sf3b2, Slc6a20b, Nxnl1, Kbtbd8, Mvb12a, Rnf5, Napsa, Hax1, Iqsec1, Tfr2, Timmdc1, Pheta1, Coq8b, Gda, Arl2, Rasa3, Oxsr1, Adgrg5, Kif1a, Eml4, Phf8,
Jak2, Hnrnpll, Mark2, Sf3a2, Wdr11, Tmem214, Rbm20, Arrb1, P2ry13, Pard6a, Mphosph8, Myo1b, Kcnmb2, Gspt1, Acbd5, Pcdhb4, Ppbp, Cdkn2aip, Trim23, Sema3a, Psme3ip1, Cmtm3, Dus2, H1f7, B3gnt5,
Or6b2b, Hivep2, Rundc1, Kcmf1, Trmt5, Fbxw17, Or2v1, P3h3, Slc6a21, Mecp2, Pdgfa, Arap2, Mau2, Faf1, Limk2, Micu2, Necab2, Nudt3, Havcr1, Pfdn5, Ptgr3, Cyb5a, Wiz, H2-DMb2, Kcp,
Lipt2, Plscr3, Myzap, Cbl, Itgad, Eci3, Mocs1, Ap1g1, Ddx20, Hif3a, Capn7, Rgmb, Lbhd1, Slc7a1, Nipa2, Vipr1, Hk3, Tnrc6c, Dbndd2, BC034090, Atxn7l2, Rad54l2, Kiss1r, Itgb1, Maf1,
Naglu, Accs, Zfp1, Nfkb1, Ip6k2, Rgs7bp, Khdc4, Pde12, Per1, Wdr5b, Pik3cg, Snx8, H2ac23, Trmo, Rnf130, Creld2, Neil1, Rpl36a, Furin, Mdm2, Sypl1, Kdm4d, Ogfod1, Tas1r1, Bach2,
Map3k6, Tkt, Rpn2, Snx29, Mmp25, Ddost, Zcchc14, Vac14, Tecpr1, Fip1l1, Zkscan17, Srrt, Gpr18, Ppfibp2, Ehd1, Banp, Map3k3, Scml4, Nmnat3, Uvrag, P2ry12, Vrk3, Sirt2, Seh1l, Cep57,
Anks3, Slco3a1, Hemk2, Rpl17, Cryl1, Atp2b1, Dnah14, Bcl2l1, Prss27, Clec4a4, Ppef2, Kat2b, Abcc2, Vkorc1l1, Bank1, Dok1, Gin1, Hacl2, Stard13, Lrrc1, Ankrd52, Pomk, Ift56, Ube2f, Ccdc18,
Nnt, Fancb, Uck1, Mecom, Scarf1, Slc4a7, Glis1, Gemin7, Zbtb9, Zc2hc1a, Iqcc, Tnfrsf1a, Fem1c, Renbp, Abcb7, Xiap, Vma12, Tmem63a, Psrc1, Scfd2, Pprc1, Dapk3, Srrm2, Spag9, Mtss2,
Depdc5, Slc25a26, Myt1, Adora2b, Nelfb, Meis2, Braf, Eif4h, Hsph1, Sec31a, Hps6, Ipo8, Tusc2, Pcdhgb6, Ech1, Tmem116, Adgrf1, Tssc4, Sla, Foxj3, Marchf1, Gstt3, Atp8a1, Zfp397, Gas7,
Ndufc1, Muc13, Kremen1, Klhl22, Pak4, Cst3, Esd, Nkx6-1, Eogt, Prps1l3, Slc2a3, Gadd45a, Cpsf1, Bnip3l, Zfp595, Btrc, B4galt4, Pigb, Timm22, Zbtb4, Rnf220, St3gal3, Ubxn4, Rin2, Gpatch1,
Mrpl16, Chac1, Antxr2, Myo5b, Ubr7, Prkcsh, H2-Aa, Tmem191, Pold1, Milr1, Eif2s3x, Cracr2b, Gsdma2, Cyb561, Ppp1r3d, Npr1, Unc79, Eif4e2, Anxa4, Kiaa0100, Card6, Atr, Ppp1r21, Ccnt1, Prorp,
Rmnd1, Aplp2, Prorsd1, Rpl22l1, Abcf3, Mical1, Pacs1, Efcab3, Morc2a, Galns, Sf3b6, Ucp2, Apba1, Arpc5, Vcl, Slc43a2, Ptpra, Paxbp1, Acox3, Zfp119b, Galnt9, Ptbp3, Hypk, Lrrc45, Nipsnap2,
Brpf3, Thop1, Tmem208, Ift70a1, Man1b1, Fbxl18, Orc4, Ddx25, Cmah, Kpna7, Yif1b, Plgrkt, Kti12, Pofut2, Prdx1, Kcnh3, Zcchc7, Ccdc88b, Pip4p2, Ripor2, Wdr53, Cdkn2a, Xrn1, Arg1, Xpo6,
Prep, Pttg1ip, Bpifb5, Lyrm1, Tarm1, Dcp1b, Rpl35a, Ebi3, Dhx8, Trmt10b, Odr4, Fastkd1, Or2l5, Eny2, Tnfrsf26, Cd74, Ppp2cb, Eif5, Gm15557, Egr4, Ccdc124, Zfp456, Top3a, Ythdf2, Ly6g5b,
Slc25a36, Arl6ip6, Rasl2-9, H2ac22, Eeig1, Inhbc, Flt3, Capn8, Cdc42, Il12rb2, Gfi1b, Daam1, Tspo2, Mki67, Ormdl2, Tefm, Supv3l1, Bri3bp, Pet117, Zhx3, Caml, Pmm2, Psmb8, Ncoa7, Or10j5,
Mtap, Rab3b, Dhtkd1, Colgalt1, Nrg1, Dda1, Nabp2, Shroom1, Hgfac, Dido1, Gdpd5, Nfya, Irf6, Prr3, Rnf146, Stim1, Arpc4, Tmem164, Ebf2, Nsd2, Ighj1, Pwp2, Fgfbp3, Gm9776, Fam78a,
Aar2, Adck1, Bcl2a1d, Tmem141, Sec24a, Rps19bp1, Cd151, Arih2, Lsm4, Mtln, Nudt1, Ipo9, Thrap3, Bacc1, Praf2, P2ry10b, Def6, Tk2, Meak7, Pik3cb, Gtf2ird2, Sp100, Hsdl2, Trgv6, Mblac2,
Yju2b, Helz, Trappc11, Psmd4, Psmd13, Aftph, Adap1, Vti1b, Wfdc15a, Cux2, Arrdc1, Iqgap1, Nfkbid, Tlr12, A530084C06Rik, Dcp1a, Il17d, Dnajb14, Slf2, Ghitm, Otulin, Ccdc88a, Hif1a, Psen1, Ssc4d,
Mios, Tmem240, Ndufab1, Ets2, Rabl3, Tmbim4, Dnttip2, Hdac1, Urb2, Traf3, Sumo3, Cenph, Fzd5, Rab11fip1, Trim25, Magt1, Lmbrd2, Tmem161b, Bcas3, C1ra, Ctbp2, 1700006A11Rik, Snx14, Srrd, Usp6nl,
Gpr137, Zfp712, Padi2, Ttc38, Ndufv3, Lmo2, Yrdc, Hspa14, Ssc5d, Igkv1-135, Rasal1, Bcl2l11, Ganc, Mfsd11, Cnr2, Ei24, Slc7a7, Mfn2, H2-Q4, Pik3ca, Adgb, Evx2, Pilra, Eif4ebp1, Rars2,
Cfap46, Plrg1, Crlf3, Msmo1, Pcx, Sf1, Rab35, Ccl5, Rassf1, Atp1b1, Rnf139, Rab11fip5, Mta1, Mtrr, BC024978, Nedd9, Nkx2-6, Flt4, Irf5, Ly6g6d, Npr3, Papss1, Tns3, Man1a2, Sema3g,
Gpr149, Zbtb7b, Neb, Grm8, Spata24, Gm10964, Phgdh, Dhps, Srpk2, Qtrt2, Tpk1, Myo9a, Dnhd1, Bcl11a, Slc25a25, Fiz1, C730034F03Rik, Itgav, Echdc2, Ticam1, Riox2, Glb1l, Ighv1-66, Capn10, Gm28044,
Rrp12, Eftud2, Mcrs1, Tlr9, Exog, Ergic3, Hist1h2ap, F13a1, Smim14, Mrgpra9, Cltc, Phxr2, Mtpn, Phactr2, Eci1, Vgf, Pim2, Arhgap22, Lmf1, Gm9958, Tc2n, Gm16181, Plpp6, Nsrp1, Slc34a3,
Trp53, Arpp19, Plg, Mtmr2, Adprm, Arhgap21, Icosl, Cenpt, Leprotl1, Rbm38, Cap1, Rbm43, Ark2c, Cnot2, Ppp1r3f, Tent4b, Ide, Espnl, Farsb, Slpi, Ppp1r9a, Vmn1r1, Wasf2, Tmem38a, Slc7a5,
Chuk, Rbfa, Herc4, Mrps33, Inpp4a, Serpinb6b, Rbm14, Secisbp2, Lix1l, Rab5if, Etfbkmt, Tbce, Imp3, Rraga, Stx17, Cep120, Fnip2, B4galt3, Zfyve16, Wfdc10, Fau, Zfp652, Fcrl1, Vps35, Usp39,
Eef1b2, Cul2, Ngdn, Dhodh, Cwf19l2, Fadd, Trav4-3, Podxl2, Slx9, Acsf2, Smpd5, Hip1r, Brap, Gpd2, Scgn, Or12j3, Ticam2, Art3, Igsf6, Itpk1, Haus8, Fgd4, R3hdm2, Smad2, Cops3,
Psma7, Klhl28, Atg4b, Vps35l, Trp53bp2, Zbtb22, Nr2c2, Lamp2, Rab28, Pole4, Blcap, Dnajb12, Ttc4, Mia2, Stip1, Tlcd1, Zscan25, Rnf150, Gnl2, Selenoi, Map2k7, Ms4a6b, Sorbs3, Aktip, Lrrc49,
Zswim1, Phka1, Irak1bp1, Ubqln1, Rilpl2, Pcnx3, Ptpn4, Casp3, Mpo, Zfp26, Zfhx2, Mad1l1, Nup58, Ms4a1, Sfxn4, Pigl, Zfp287, Gm20479, Sell, Apobr, Nudt16, Nsun4, Ptpn1, Batf3, Echdc1,
Stom, Cxcr3, Dnaaf1, Commd1b, Rps3, Rbks, Mideas, Yy1, Inpp5j, Atat1, Tmtc4, Utp14a, Trpm8, Kctd19, Rad51d, Ivns1abp, Kif26a, Gm5141, Stkld1, Unc13b, Macf1, Ndufa7, Ube2c, Klhdc1, Or2ag1b
